Organism: Homo sapiens
Source: Harmonizome dataset GWASdb SNP-Phenotype Associations
Set type: phenotype
Association: gene-phenotype associations by manual GWAS curation
Measurement: genetic association by data aggregation from genome-wide association and other genetic association studies

Genes (220):
IL33R IL18RAP IL18R1 SLC9A4 NAT8 SLC9A2 IL1R1 IL36R CTNNA3 TPD52 DENND1B CMTM7 CCL28 BNC2 CDH15 ICA1 LINC02915 OTUD7A CADPS SLCO5A1 ADAMTS12 MYO5A GTF2E2 NALF1 NRG1
DRC4 EGFLAM CNTN1 GPM6A PRTFDC1 SLC44A3 COMMD10 ANKRD6 DAP SHB GNA15 AAK1 KIF13B ADGRL2 ISM1 SORCS1 NUP98 PARVA TUBGCP3 RANBP17 GABRP PRKCE RELN EYS IFRD1
CCDC178 ZNF213 USP47 TRIM33 CPM MC1R CNGB3 CNOT2 ST8SIA2 GPR137C CPNE7 DBN1 SULF2 CCNJL GPR39 CDKAL1 FOXN3 IGF2BP2 SCIN BMP6 VSTM1 ATF6 TENM2 TTC6 SFSWAP
FARS2 PTPRD SYNJ2 BMAL1 LOC100129620 MTUS2 HIBADH CDH2 FOCAD CD3E CAMTA1 RELCH CD74 KCNU1 LAMC3 STXBP5 UPB1 MECOM NCOA7 GPATCH2 CNTN5 ADCY9 CELF2 DOCK2 KCNQ3
CFAP77 PIGN C7 ETAA1 ANKRD11 FBXL7 HS3ST4 ATE1 TGFBR3 TNS1 ITPR1 GLI3 CLU ARVCF IMMP2L POU2AF1 SLC6A19 GRIN2B KIRREL3 ARSG NTM LRRC69 ANO4 DOCK8 STRN3
HCFC2 ACO1 ANPEP E2F3 SERPINE3 BIVM CASC15 BMPER NLRP4 SPEN ATXN1 CRNKL1 NALCN RPS6KA2 GABRB2 ERICH3 LMNTD1 STXBP6 PLCL2 LOC100652894 NDUFB10 DOCK9 CHRNA6 KDM4C ADAM19
NEDD4 CDH13 SMYD3 NIPAL4 USP22 SDK1 PPP2R2B KIAA1217 DLGAP1 AK5 TRAPPC11 PPP1R9B ADGRE1 LARGE1 STAMBPL1 PRDM7 ARHGAP15 ROR1 FGF14 FHIT CDC42BPA MPPED2 SERAC1 RGS5 PLXDC2
NXPH2 FRMD6 AHCYL2 PTHLH PPP4R3A LIFR ERC2 LYST RHBDL1 DCLK2 SIPA1L3 SGCD RASGEF1C AKAP7 TRAPPC9 OSM MOB3B GRID2 GAP43 SRFBP1 NLRP9 STK32A DCBLD1 NMNAT2 SYCP1
NVL LMTK1 JADE2 RCL1 SDF2L1 DLG2 SLC35F1 PAPPA ANK2 CFAP65 IQSEC3 MYO16 FAM135B MUC16 TBC1D5 SHC4 APPBP2 VWA3B CDH10 ARHGEF28

Gene list: congestive heart failure
A heart disease that is characterized by any structural or functional cardiac disorder that impairs the ability of the heart to fill with or pump a sufficient amount of blood throughout the body. (Human Disease Ontology, DOID_6000)
Link: http://jjwanglab.org/gwasdb/gwasdb2/gwasdb2/go_trait/HP:0001635
